Set: trifunctional
Species: Homo sapiens
Database: Harmonizome dataset GeneRIF Biological Term Annotations
Set type: biological term
Association: gene-biological term associations from literature-supported statements describing functions of genes
Measurement: association by literature curation

Genes (9):
TGM2, REN, HADHB, HADHA, HSD3B1, PCBP1, TNFSF9, IL15, PFKP
